Small Hippocampus MP:0008283
Mus musculus, Enrichr library MGI Mammalian Phenotype Level 4 2024

Set type: genes associated with a phenotype
Resource: http://www.informatics.jax.org/

Genes (28):
- Adcy3 (adenylate cyclase 3)
- Arfgef1 (ARF guanine nucleotide exchange factor 1)
- Arl6 (ADP-ribosylation factor-like 6)
- Bbs1 (Bardet-Biedl syndrome 1)
- Bbs2 (Bardet-Biedl syndrome 2)
- Bbs4 (Bardet-Biedl syndrome 4)
- Bbs7 (Bardet-Biedl syndrome 7)
- Cdk5rap2 (CDK5 regulatory subunit associated protein 2)
- Chd7 (chromodomain helicase DNA binding protein 7)
- Clcn3 (chloride channel, voltage-sensitive 3)
- Efhc1 (EF-hand domain (C-terminal) containing 1)
- Hsf2 (heat shock factor 2)
- Lrrtm1 (leucine rich repeat transmembrane neuronal 1)
- Mboat7 (membrane bound O-acyltransferase domain containing 7)
- MIR199A2
- Mkks (McKusick-Kaufman syndrome)
- Ncald (neurocalcin delta)
- Otx1 (orthodenticle homeobox 1)
- Pdcd6ip (programmed cell death 6 interacting protein)
- Ppp1r9b (protein phosphatase 1, regulatory subunit 9B)
- Rps7 (ribosomal protein S7)
- Shank3 (SH3 and multiple ankyrin repeat domains 3)
- Sox11 (SRY (sex determining region Y)-box 11)
- Trim67 (tripartite motif-containing 67)
- Ube3b (ubiquitin protein ligase E3B)
- Usp14 (ubiquitin specific peptidase 14)
- Zbtb18 (zinc finger and BTB domain containing 18)
- Zbtb20 (zinc finger and BTB domain containing 20)
